Disease: Acute viral encephalitis
Species: Homo sapiens
Database: DisGeNET, all sources
UMLS: C0546994
Class: Disease or Syndrome

Score below 0.1, mostly text-mined (8):
- GEM (GTP binding protein overexpressed in skeletal muscle)
- HLA-A (major histocompatibility complex, class I, A)
- KIR2DL2 (killer cell immunoglobulin like receptor, two Ig domains and long cytoplasmic tail 2)
- KIR2DS1 (killer cell immunoglobulin like receptor, two Ig domains and short cytoplasmic tail 1)
- KIR3DL1 (killer cell immunoglobulin like receptor, three Ig domains and long cytoplasmic tail 1)
- KIR3DL2 (killer cell immunoglobulin like receptor, three Ig domains and long cytoplasmic tail 2)
- VEGFA (vascular endothelial growth factor A)
- CD274 (CD274 molecule)
